# IL8- and CXCR1-mediated signaling events

Organism: Homo sapiens
Source: Harmonizome dataset PID Pathways
Set type: pathway
Association: protein-pathway associations from curated pathways
Measurement: association by literature curation

Genes (27):
- ARRB2 (arrestin beta 2)
- LYN (LYN proto-oncogene, Src family tyrosine kinase)
- DNM1 (dynamin 1)
- PRKCA (protein kinase C alpha)
- PDPK1 (3-phosphoinositide dependent protein kinase 1)
- GNA14 (G protein subunit alpha 14)
- RAB5A (RAB5A, member RAS oncogene family)
- GNA15 (G protein subunit alpha 15)
- HCK (HCK proto-oncogene, Src family tyrosine kinase)
- FGR (FGR proto-oncogene, Src family tyrosine kinase)
- PLCB1 (phospholipase C beta 1)
- GRK2 (G protein-coupled receptor kinase 2)
- PLD1 (phospholipase D1)
- PIK3CG (phosphatidylinositol-4,5-bisphosphate 3-kinase catalytic subunit gamma)
- ARRB1 (arrestin beta 1)
- PRKCG (protein kinase C gamma)
- PLCB3 (phospholipase C beta 3)
- PLCB2 (phospholipase C beta 2)
- GNG2 (G protein subunit gamma 2)
- AKT1 (AKT serine/threonine kinase 1)
- CXCR1 (C-X-C motif chemokine receptor 1)
- CBL (Cbl proto-oncogene)
- PRKCE (protein kinase C epsilon)
- GNB1 (G protein subunit beta 1)
- CXCL8 (C-X-C motif chemokine ligand 8)
- GNAI2 (G protein subunit alpha i2)
- PIK3R6 (phosphoinositide-3-kinase regulatory subunit 6)

Link: http://public.ndexbio.org/#/network/f6a58ef3-6193-11e5-8ac5-06603eb7f303
